# SEC24A

Organism: Homo sapiens
Source: miEAA, miRTarBase mature

microRNAs (74):
hsa-let-7a-3p hsa-let-7b-3p hsa-let-7f-1-3p hsa-miR-125b-5p hsa-miR-1294 hsa-miR-15a-5p hsa-miR-15b-5p hsa-miR-16-5p hsa-miR-186-5p hsa-miR-195-5p hsa-miR-197-3p hsa-miR-200b-3p hsa-miR-200c-3p hsa-miR-2116-5p hsa-miR-218-5p hsa-miR-22-5p hsa-miR-27a-3p hsa-miR-27b-3p hsa-miR-300 hsa-miR-30a-5p hsa-miR-30b-5p hsa-miR-30c-5p hsa-miR-30d-5p hsa-miR-30e-5p hsa-miR-3133
hsa-miR-320a-3p hsa-miR-320b hsa-miR-320c hsa-miR-320d hsa-miR-329-5p hsa-miR-3660 hsa-miR-374a-5p hsa-miR-375-3p hsa-miR-377-5p hsa-miR-381-3p hsa-miR-383-3p hsa-miR-412-3p hsa-miR-424-5p hsa-miR-4273 hsa-miR-429 hsa-miR-4316 hsa-miR-4429 hsa-miR-4464 hsa-miR-4524a-5p hsa-miR-4524b-5p hsa-miR-4526 hsa-miR-4659a-3p hsa-miR-4659b-3p hsa-miR-4666a-3p hsa-miR-4677-5p
hsa-miR-4748 hsa-miR-497-5p hsa-miR-503-5p hsa-miR-5087 hsa-miR-5696 hsa-miR-579-3p hsa-miR-6086 hsa-miR-646 hsa-miR-6507-5p hsa-miR-655-5p hsa-miR-664b-3p hsa-miR-6739-3p hsa-miR-6754-3p hsa-miR-676-5p hsa-miR-6794-3p hsa-miR-6837-3p hsa-miR-6838-5p hsa-miR-7156-5p hsa-miR-758-3p hsa-miR-888-3p hsa-miR-892c-5p hsa-miR-9-3p hsa-miR-92a-3p hsa-miR-98-3p
